# absent hypodermis muscle layer

Organism: Mus musculus
Source: Mouse Genome Informatics, Mammalian Phenotype annotations of single-gene genotypes

absence of the skeletal muscle layer in the superficial fascia

Genes whose perturbation gives this phenotype (1):
- Fgfr2 (fibroblast growth factor receptor 2): Fgfr2<tm1.1Dsn>/Fgfr2<tm1.1Dsn> PMID:10631169

Identifier: MP:0011158
Synonyms: absent hypodermal muscle layer
Parent terms: is a abnormal hypodermis muscle layer morphology
